# Herpesviridae Infections

Organism: Homo sapiens
Source: Enrichr library DisGeNET
Set type: genes associated with a disease
Resource: https://www.disgenet.org

Genes (26):
IL12B, FCGR3A, KDM4A, HLA-C, TLR2, NFKB1, ACKR1, SCN9A, ATRX, MDM2, CREB1, CREBZF, SH2D1A, USP7, NECTIN1, TNF, IFNG, CD1D, SCN8A, UNC93B1, IL17A, IL10, CAMP, IL4, PML,
CCR5
